glucosamine-containing compound metabolic process
Homo sapiens, Harmonizome dataset GO Biological Process Annotations

The chemical reactions and pathways involving glucosamine-containing compounds (glucosamines). (Gene Ontology, GO_1901071)

Link: http://amigo.geneontology.org/amigo/term/GO:1901071
Set type: biological process
Association: gene-biological process associations from curated gene annotations
Measurement: association by literature curation

Genes (25):
- AMDHD2 (amidohydrolase domain containing 2)
- CHI3L1 (chitinase 3 like 1)
- CHI3L2 (chitinase 3 like 2)
- CHIA (chitinase acidic)
- CHID1 (chitinase domain containing 1)
- CHIT1 (chitinase 1)
- CHST2 (carbohydrate sulfotransferase 2)
- CHST4 (carbohydrate sulfotransferase 4)
- CHST5 (carbohydrate sulfotransferase 5)
- CHST6 (carbohydrate sulfotransferase 6)
- CHST7 (carbohydrate sulfotransferase 7)
- CTBS (chitobiase)
- EXTL2 (exostosin like glycosyltransferase 2)
- GFPT1 (glutamine--fructose-6-phosphate transaminase 1)
- GNE (glucosamine (UDP-N-acetyl)-2-epimerase/N-acetylmannosamine kinase)
- GNPDA1 (glucosamine-6-phosphate deaminase 1)
- GNPDA2 (glucosamine-6-phosphate deaminase 2)
- GNPNAT1 (glucosamine-phosphate N-acetyltransferase 1)
- LARGE1 (LARGE xylosyl- and glucuronyltransferase 1)
- NAGK (N-acetylglucosamine kinase)
- NANP (N-acetylneuraminic acid phosphatase)
- OGA (O-GlcNAcase)
- OVGP1 (oviductal glycoprotein 1)
- PGM3 (phosphoglucomutase 3)
- RENBP (renin binding protein)
